# abnormal large intestine crypts of lieberkuhn morphology

Organism: Mus musculus (genes given as human orthologs)
Source: Harmonizome dataset MPO Gene-Phenotype Associations
Set type: phenotype
Association: gene-phenotype associations from phenotyping studies of knockout mice
Measurement: association by various assays depending on phenotype

any structural anomaly of the tubular intestinal glands found in the mucosal membranes of the large intestine (Mammalian Phenotype Ontology, MP_0004842)

Genes (27):
MYC, TLR2, SAV1, CFTR, IL22, IGF2BP1, PRKDC, AGR2, FPR2, SLC26A3, GIMAP1-GIMAP5, FGF10, KRAS, LTBP4, KLF5, IL17RE, ESR2, TMPO, GUCA2A, GNAI2, APC, NLRP6, HDAC2, GFUS, PYCARD,
VDR, MUC2

Link: http://www.informatics.jax.org/searches/Phat.cgi?id=MP:0004842
